Structure: adult antennal segment
Species: Drosophila melanogaster
Database: Alliance of Genome Resources curated wild-type expression
Description: Any antennal segment of the adult.
Identifier: FBbt:00003012
Synonyms: adult antennal structure
Parent terms: is a antennal segment; is a adult procephalic segment
Child terms with annotated genes: antenna (228); adult deutocerebrum (207)
Further genes annotated only to more specific terms: 373

Genes expressed here (1):
- nocte (no circadian temperature entrainment): (adult stage, in situ reporter) PMID:19874792
